PMC3594740 F1
Homo sapiens, Enrichr library PFOCR Pathways 2023

Study: PMC3594740
Set type: genes read from a pathway figure of a published paper
Resource: https://pfocr.wikipathways.org/

Genes (13):
TAB2, TIRAP, TAB3, MAL, TBK1, IRF3, IRAK4, MYD88, TRAF3, IRAK2, TLR4, TAB1, TRAF6
